Organism: Homo sapiens
Source: Rat Genome Database disease ontology annotations
Evidence codes: IAGP association of genotype and phenotype

Genes annotated directly (1):
- AARS2 (alanyl-tRNA synthetase 2, mitochondrial): IAGP from ClinVar; IAGP from OMIM; IAGP from ClinVar PMID:21549344; 4 more

Disease: progressive leukoencephalopathy with ovarian failure
An leukodystrophy characterized by loss of motor and cognitive skills, usually with onset in young adulthood, that has material basis in compound heterozygous mutation in the AARS2 gene on chromosome 6p21.
Identifier: DOID:0070396
Synonyms: LKENP
Parent terms: is a autosomal recessive disease; is a leukodystrophy; is a ovarian disease; is a Leukoencephalopathies
